Organism: Homo sapiens
Source: ChEA3 tissue library, cervix
Content: genes co-expressed with the factor in samples of this tissue

Co-expressed genes (300):
HRNR RP11-489M13.3 AC006026.12 MTND4P8 CTC-788C1.2 RAB37 RP11-554D14.3 RP11-459D22.1 MTND4P33 MRPS33P4 AC009961.5 CTD-2054H24.1 ERBB3 RP11-467D10.2 LIPE BSNDP1 MOV10L1 CTC1 RP11-641C17.4 RP4-761I2.5 PCNX2 USP17L4 ZNF75A RP11-345J4.3 SLITRK1
FAM178B SLC66A2P1 OR9P1P RP11-274E6.1 RP11-10E6.1 MTCO1P6 BOLA3P1 PSD4 SYCP3 POU2F3 FAM110D ZNF578 OR6V1 RP4-673D20.4 AC006509.7 SLC4A1 ADCY9 GBP1P1 RP11-737F10.1 EMCN IL1RAPL1 GNPTAB TRBV5-7 TMC5 AC073465.2
RP11-780M14.1 TRBV7-7 GDPGP1 ANKRD30BL C6orf132 RUNX2 RPL39P31 RP11-589F4.2 SLC23A3 HINT3 MRPL57P7 RP11-628J14.1 KRTAP5-3 SCUBE1 EMX2 H2AC19 HES7 EFR3B ZNF652 LMO3 AMER3 BROX FAM76A PPM1N RP11-552J9.11
MON1B UBTFL11 RP11-5A11.2 HMGN1P14 SUMO2P2 NKX2-6 AC074141.3 RP11-14J16.1 ZNF66 TRIM72 CDKL1 FOXB1 LRRC37A CACNA1A PCSK2 ALG14 BAG4 SUMO2P12 KXD1 FCGR2A RP1-34L19.1 RP11-325O24.5 RNASEH2B RP11-31H5.1 ELAVL3
MYO3B TPSB2 CD180 SIAE RP11-544H14.1 RIPPLY3 ADAMTS18 RP11-37O16.8 SCAND3 OPRK1 C19orf48P ADD2 PPIAL4G ABCF2P2 RP1-305G21.1 SLC25A48 KRTAP16-1 OR5P1P DEFB135 GRAMD4P6 MRPS36P3 MTND6P14 OR9I1 RP11-282M16.1 UGT1A11P
GPR35 HNF1B POTEB2 LRRC19 ZBTB20 CNDP1 PPARA FAM117A CELF5 SERAC1 ZNF610 ZSWIM1 OR10V1 PCDHB1 MAST3 CNR2 CACNA1E DCLRE1C ZFYVE9P2 SFI1 PAX5 CTD-2062F14.2 RND2 RP11-127H13.1 RP11-164N20.2
PSG2 GRIA4 AC083899.1 RP11-429P7.1 TBR1 MIR9-1HG KIR3DS1 SPATA4 RP11-10A14.8 RPS2P45 RP11-1267H10.1 USF1 AC091493.1 ZNF333 DPP6 RP11-44N12.4 KRTAP21-4P KB-1980E6.2 AC008686.1 LRRC4C LIPC SRGAP2B AC009310.1 ZNF492 RP11-758N13.3
RPS3AP46 RP5-994D16.11 MIXL1 MDGA2 MTRF1LP2 SLC25A42 LL22NC03-84E4.8 CFAP157 FGF8 MTND6P7 RP11-657G5.2 RAB2B CDC42SE1 MEMO1 H2BC26 ENPP1 DAAM1 NOVA1 OR5P2 RP11-589C21.2 FUT2 LLNLF-187D8.1 SULT1A1 ANKRD13D RP11-29H23.5
GPLD1 ADRB1 AC007557.5 AC132479.4 AL353997.11 CTD-2533K21.2 MTCO2P24 NDUFA5P6 OR11J2P OR7E159P RP1-90J4.2 RP11-229C3.4 SDR42E1P4 BX682235.1 CYB5AP5 SLC60A2P1 OR7E96P DOK2 IBA57 RP1-249C1.1 DR1 CCNDBP1 MTCYBP27 FGF18 ABC7-42418200C9.1
FBXL17 PPIL6 MPP4 RP3-425C14.7 RPSAP46 RP11-882I15.1 RP11-690D19.4 RAB12 GCM1 SH3GL3 KCNH6 RP11-811I15.1 ZC2HC1C AFMID SLC26A4 USP32P1 LYPD4 AL354828.1 OR5P3 GPATCH2 MYH7B ZNF483 RP11-5A11.1 FOXK1 RPL35AP3
AC004386.4 U2AF1L4 KLF15 ATP8A2 OR5P4P PDE11A ZNF514 CPEB1 TTC39C CCNC TAS2R39 TRBV6-7 LL0YNC03-29C1.1 PLEKHG4B MIR1915HG ROR1 RP11-1021N1.1 KCNMB4 PGBD4 TCEANC ZDHHC15 RP11-708H21.1 GBX1 ASGR1 PLCE1
NIFKP4 ANK3 C10orf67 PARD6B LGI1 VAMP2 MTHFD2P1 MRPS6P4 NMNAT1P4 RP11-324J13.3 RP11-440D17.1 RPL6P5 B3GNT7 OR4E1 OR4K17 GS1-388B5.6 RP13-644M16.2 RP11-30M20.1 CD3G MS4A10 TIPE1 RP6-191P20.3 RP5-998G20.1 CLDN25 ZNF284

Transcription factor: PKNOX2 (PBX/knotted 1 homeobox 2)
